Organism: Mus musculus
Source: miEAA, Cellular miRNAome Highly expressed mature

microRNAs (13):
- mmu-let-7b-5p
- mmu-miR-30a-5p
- mmu-miR-181a-5p
- mmu-miR-21a-5p
- mmu-let-7c-5p
- mmu-miR-92a-3p
- mmu-miR-205-5p
- mmu-let-7f-5p
- mmu-miR-22-3p
- mmu-miR-100-5p
- mmu-miR-222-3p
- mmu-miR-31-5p
- mmu-miR-27a-3p

microRNA set: Highly expressed in Breast epithelial cell
